Organism: Bos taurus
Source: Gene Ontology annotations
Aspect: molecular function
Evidence codes: IEA electronic annotation

Genes annotated directly (2):
- AURKB (aurora kinase B): enables, IEA
- RPS6KA4 (ribosomal protein S6 kinase A4): enables, IEA

GO term: histone H3S28 kinase activity
Catalysis of the reaction: histone H3-serine (position 28) + ATP = histone H3-phosphoserine (position 28) + ADP. This reaction is the addition of a phosphate group to the serine residue at position 28 of histone H3.
Identifier: GO:0044022
Synonyms: histone kinase activity (H3-S28 specific); histone serine kinase activity (H3-S28 specific); histone-serine kinase activity (H3-S28 specific)
Parent terms: is a protein serine/threonine kinase activity; is a histone H3 kinase activity
